Organism: Mus musculus
Source: Enrichr library MGI Mammalian Phenotype 2017
Set type: genes associated with a phenotype

Genes (24):
- Adipoq (adiponectin, C1Q and collagen domain containing)
- Ahr (aryl-hydrocarbon receptor)
- Aplnr (apelin receptor)
- Atp2a2 (ATPase, Ca++ transporting, cardiac muscle, slow twitch 2)
- Bag3 (BCL2-associated athanogene 3)
- Bloc1s6 (biogenesis of lysosomal organelles complex-1, subunit 6, pallidin)
- Cav1 (caveolin 1, caveolae protein)
- Cd14 (CD14 antigen)
- Dusp1 (dual specificity phosphatase 1)
- E2f3 (E2F transcription factor 3)
- Epha3 (Eph receptor A3)
- Erg (ETS transcription factor)
- Hey2 (hairy/enhancer-of-split related with YRPW motif 2)
- Ighmbp2 (immunoglobulin mu DNA binding protein 2)
- Il17ra (interleukin 17 receptor A)
- Inpp5d (inositol polyphosphate-5-phosphatase D)
- Ntf3 (neurotrophin 3)
- Pecam1 (platelet/endothelial cell adhesion molecule 1)
- Sirt1 (sirtuin 1)
- Sstr4 (somatostatin receptor 4)
- Tie1 (tyrosine kinase with immunoglobulin-like and EGF-like domains 1)
- Timp3 (tissue inhibitor of metalloproteinase 3)
- Tlr4 (toll-like receptor 4)
- Zfand5 (zinc finger, AN1-type domain 5)

Set: MP:0003828 pulmonary edema
